CYP2C18 (Homo sapiens): relations recorded in curated interaction databases

CYP2C18 interacts with A2M (IntAct/BioGRID) [PMID 21163940]; AACS (BioGRID) [PMID 33961781]; ACAD8 (BioGRID) [PMID 26186194]; AMZ2 (BioGRID) [PMID 26186194]; APOE (BioGRID) [PMID 21163940]; B3GALT6 (BioGRID) [PMID 33961781]; CDK16 (BioGRID) [PMID 33961781]; CYP2C19 (BioGRID) [PMID 33961781]; CYP2C8 (BioGRID) [PMID 33961781]; CYP2C9 (IntAct/BioGRID) [PMID 26186194, 28514442, 33961781]; ECSIT (IntAct/BioGRID) [PMID 21163940]; ESYT1 (BioGRID) [PMID 33961781]; HMGCR (BioGRID) [PMID 33961781]; HMOX2 (BioGRID) [PMID 33961781]; MFSD10 (BioGRID) [PMID 33961781]; PDZD8 (BioGRID) [PMID 33961781]; PGRMC1 (BioGRID) [PMID 33961781]; PGRMC2 (BioGRID) [PMID 33961781]; PSEN1 (BioGRID) [PMID 21163940]; SDC2 (BioGRID) [PMID 21988832]; SLC12A7 (BioGRID) [PMID 33961781]; SLC7A2 (IntAct/BioGRID) [PMID 26186194, 28514442, 33961781]; TMEM260 (IntAct/BioGRID) [PMID 26186194, 28514442, 33961781]; TMEM9 (BioGRID) [PMID 33961781]; UGT8 (BioGRID) [PMID 33961781].
CYP2C18 interacts with VRK2 (BioGRID) [PMID 33961781].